cytoskeletal protein-membrane anchor activity
Schizosaccharomyces pombe, Gene Ontology annotations

The binding activity of a molecule that brings together a cytoskeletal protein or protein complex and a plasma membrane lipid or membrane-associated protein, in order to maintain the localization of the cytoskeleton at a specific cortical membrane location.

Identifier: GO:0106006
Synonyms: cytoskeletal protein to membrane recruiting activity
Parent terms: is a cytoskeletal adaptor activity; is a protein-membrane adaptor activity
Aspect: molecular function
Evidence codes: EXP inferred from experiment; IBA biological aspect of ancestor; IDA direct assay; IEA electronic annotation; IMP mutant phenotype; IPI physical interaction; ISM sequence model; TAS traceable author statement

Genes annotated directly (15):
- arp1 (centractin family actin-like protein Arp1): contributes to, EXP (part of horsetail-astral microtubule organization) PMID:25736293; IBA
- blt1 (ubiquitin domain-like protein Blt1): enables, IMP (has input clp1; part of mitotic cytokinesis) PMID:24790095; IMP (has input sid2; part of mitotic cytokinesis) PMID:24790095; IMP (has input mob1; part of mitotic cytokinesis) PMID:24790095
- bzz1 (diacylglycerol-binding protein Bzz1): enables, IPI with wsp1 (has input wsp1; part of Arp2/3 complex-mediated actin nucleation) PMID:21885283
- cdc15 (F-BAR domain protein Cdc15): enables, EXP (happens during mitotic M phase; has input etd1; occurs in medial cortex; part of mitotic actomyosin contractile ring assembly) PMID:15933715; IPI with fic1 (happens during mitotic M phase; part of mitotic actomyosin contractile ring assembly) PMID:19139265; IPI with fic1 (happens during mitotic M phase; has input fic1; part of establishment of bipolar cell polarity) PMID:23093943; IMP (happens during mitotic M phase; has input for3; occurs in medial cortex; part of mitotic actomyosin contractile ring assembly) PMID:24127216; 10 more
- end4 (clathrin adaptor End4): enables, EXP (occurs in clathrin-coated endocytic vesicle membrane) PMID:37831774; EXP (occurs in clathrin-coated endocytic vesicle membrane; part of clathrin-mediated membrane bending) PMID:37831774; IBA
- ent1 (epsin): enables, TAS PMID:37831774
- fic1 (contractile ring-membrane anchor Fic1): enables, IPI with cdc15 (happens during mitotic M phase; part of mitotic actomyosin contractile ring assembly) PMID:19139265; IPI with imp2 (happens during mitotic M phase; part of mitotic actomyosin contractile ring assembly) PMID:19139265
- hob3 (BAR adaptor protein Hob3): enables, ISM
- imp2 (F-BAR domain protein Imp2): enables, IPI with fic1 (happens during mitotic M phase; part of mitotic actomyosin contractile ring assembly) PMID:19139265; EXP (part of mitotic actomyosin contractile ring assembly) PMID:34402513; IEA
- jnm1 (dynactin complex subunit dynamitin): contributes to, EXP (part of horsetail-astral microtubule organization) PMID:25736293; IBA
- mid1 (anillin-related medial ring protein Mid1): enables, IPI with myo2 (happens during mitotic M phase; has input myo2; part of mitotic actomyosin contractile ring assembly) PMID:15184401; EXP (has input rng2; occurs in medial cortex; part of mitotic actomyosin contractile ring assembly) PMID:21376595; EXP PMID:25959226
- mto1 (gamma tubulin complex linker Mto1): contributes to, EXP (happens during mitotic interphase; has input gtb1; occurs in extrinsic component of nuclear outer membrane; part of astral microtubule nucleation) PMID:19001497; IBA
- mto2 (gamma tubulin complex linker Mto2): contributes to, EXP (happens during mitotic interphase; has input gtb1; occurs in extrinsic component of nuclear outer membrane; part of astral microtubule nucleation) PMID:19001497
- mug5 (protein mug5): contributes to, EXP (part of horsetail-astral microtubule organization) PMID:25736293
- num1 (dynein-anchoring factor Num1): contributes to, EXP (part of horsetail-astral microtubule organization) PMID:25736293 | enables, IMP (has input dhc1; part of horsetail-astral microtubule organization) PMID:16585273; IDA (has input dhc1; occurs in medial membrane band; part of horsetail-astral microtubule organization) PMID:16624923
